Organism: Mus musculus
Source: Gene Ontology annotations
Aspect: cellular component
Evidence codes: IBA biological aspect of ancestor; IDA direct assay; IEA electronic annotation; ISO sequence orthology

Genes annotated directly (12):
- Cdc42bpa (CDC42 binding protein kinase alpha): is active in, IBA | located in, ISO
- Cdc42bpb (CDC42 binding protein kinase beta): is active in, IBA | located in, ISO; IEA
- Hdac4 (histone deacetylase 4): located in, IDA (part of cardiac muscle cell; part of heart) PMID:18250163
- Kat2b (K(lysine) acetyltransferase 2B): located in, IDA (part of cardiac muscle cell; part of heart) PMID:18250163
- Lurap1 (leucine rich adaptor protein 1): located in, ISO
- Myh10 (myosin, heavy polypeptide 10, non-muscle): located in, IEA; ISO
- Myh14 (myosin, heavy polypeptide 14): located in, IEA; ISO
- Myh9 (myosin, heavy polypeptide 9, non-muscle): located in, IEA; ISO
- Myo18a (myosin XVIIIA): located in, ISO
- Myo5a (myosin VA): located in, IDA PMID:8188282; IEA
- Pdcd6ip (programmed cell death 6 interacting protein): located in, IDA PMID:27336173
- Stx1a (syntaxin 1A (brain)): located in, ISO; IEA

Further genes annotated to more specific terms (96):
Ablim1, Ablim3, Acta1, Acta2, Actb, Actn1, Actn4, Afap1, Afap1l1, Amot, Asb2, Bag3, Bloc1s6, Cnn2, Coro1b, Coro2b, Cttn, Cttnbp2nl, Cyba, Daam1, Dctn4, Dixdc1, Dlc1, Dst, Enah,
Evl, Fam107a, Fblim1, Fermt2, Fhl3, Fhod1, Flnb, Fscn1, Gas2, Gas2l1, Gas2l2, Ilk, Klhl2, Lcp1, Ldb3, Lima1, Limch1, Lpp, Luzp1, Micall2, Mlph, Mprip, Mst1r, Myh11, Myh6,
Myh7, Myl12b, Myl9, Mylk, Nebl, Nox4, Palld, Pdlim1, Pdlim2, Pdlim3, Pdlim4, Pdlim5, Pdlim7, Pgm5, Ppp1r12a, Ppp1r12b, Ppp1r12c, Prkcz, Pstpip1, Ptk2, Pxn, Rai14, Ror1, Septin11, Septin5,
Septin7, Septin9, Sh2b2, Shroom4, Sipa1l3, Sorbs1, Spef1, Synpo, Synpo2, Tek, Tlnrd1, Tmsb15b2, Tpm1, Tpm3, Tpm4, Trip6, Vangl2, Vcl, Xirp1, Xirp2, Zyx

GO term: actomyosin
Any complex of actin, myosin, and accessory proteins.
Identifier: GO:0042641
Synonyms: actomyosin complex; actomyosin structure
Parent terms: is a cellular anatomical structure; part of actin cytoskeleton
Child terms with annotated genes: stress fiber (99); actomyosin, myosin complex part (1)
